Organism: Homo sapiens
Source: Enrichr library PFOCR Pathways 2023
Set type: genes read from a pathway figure of a published paper
Resource: https://pfocr.wikipathways.org/

Genes (9):
- BCL2 (BCL2 apoptosis regulator)
- CASP2 (caspase 2)
- CFLAR (CASP8 and FADD like apoptosis regulator)
- FAS (Fas cell surface death receptor)
- MET (MET proto-oncogene, receptor tyrosine kinase)
- OSTC (oligosaccharyltransferase complex non-catalytic subunit)
- PLAU (plasminogen activator, urokinase)
- VEGFA (vascular endothelial growth factor A)
- WNT2 (Wnt family member 2)

Gene list: PMC5622428 F4
Study: PMC5622428
